Organism: Homo sapiens
Source: GeneSigDB
Tissue: Leukemia
Study organism: Human
Platform: Custom cDNA Array
Source paper: PMID 15145216, Figure11

Genes (52):
- TMSB4X (thymosin beta 4 X-linked)
- HLA-DQA1 (major histocompatibility complex, class II, DQ alpha 1)
- TNFSF10 (TNF superfamily member 10)
- NPY1R (neuropeptide Y receptor Y1)
- MMUT (methylmalonyl-CoA mutase)
- AP3M2 (adaptor related protein complex 3 subunit mu 2)
- NNAT (neuronatin)
- RPL35A (ribosomal protein L35a)
- TM4SF5 (transmembrane 4 L six family member 5)
- CA5A (carbonic anhydrase 5A)
- STMN1 (stathmin 1)
- COL11A2 (collagen type XI alpha 2 chain)
- IFIT1 (interferon induced protein with tetratricopeptide repeats 1)
- ME1 (malic enzyme 1)
- ABL1 (ABL proto-oncogene 1, non-receptor tyrosine kinase)
- OAS1 (2'-5'-oligoadenylate synthetase 1)
- F2 (coagulation factor II, thrombin)
- REL (REL proto-oncogene, NF-kB subunit)
- NUTF2 (nuclear transport factor 2)
- JUN (Jun proto-oncogene, AP-1 transcription factor subunit)
- PCNA (proliferating cell nuclear antigen)
- EPHB2 (EPH receptor B2)
- SF1 (splicing factor 1)
- ALDOC (aldolase, fructose-bisphosphate C)
- PAEP (progestagen associated endometrial protein)
- IFI35 (interferon induced protein 35)
- NONO (non-POU domain containing octamer binding)
- CXCL10 (C-X-C motif chemokine ligand 10)
- IFITM1 (interferon induced transmembrane protein 1)
- MGAT4A (alpha-1,3-mannosyl-glycoprotein 4-beta-N-acetylglucosaminyltransferase A)
- ISG15 (ISG15 ubiquitin like modifier)
- SCGB1A1 (secretoglobin family 1A member 1)
- BPGM (bisphosphoglycerate mutase)
- LY6E (lymphocyte antigen 6 family member E)
- CISH (cytokine inducible SH2 containing protein)
- MAOA (monoamine oxidase A)
- PRLR (prolactin receptor)
- PTPN3 (protein tyrosine phosphatase non-receptor type 3)
- HAAO (3-hydroxyanthranilate 3,4-dioxygenase)
- JUND (JunD proto-oncogene, AP-1 transcription factor subunit)
- RPN1 (ribophorin I)
- CLPS (colipase)
- PLSCR1 (phospholipid scramblase 1)
- GBP1 (guanylate binding protein 1)
- PIM1 (Pim-1 proto-oncogene, serine/threonine kinase)
- RAB40B (RAB40B, member RAS oncogene family)
- IFI16 (interferon gamma inducible protein 16)
- STAT1 (signal transducer and activator of transcription 1)
- ATF3 (activating transcription factor 3)
- HLA-DPB1 (major histocompatibility complex, class II, DP beta 1)
- TGFB3 (transforming growth factor beta 3)
- TRIM22 (tripartite motif containing 22)

Signature: Leukemia_Hakansson04_63genes
Figure 1. Gene expression data for 61 genes that were found to be up-regulated by BCR/ABL1 expression are shown for uninduced cells and at 12  24  36  and 48 hours after induction of BCR/ABL1 expression with doxycyclin
